APAF1 (Homo sapiens): relations recorded in curated interaction databases

APAF1 interacts with AARSD1 (IntAct/BioGRID) [PMID 28514442]; APEX1 (BioGRID) [PMID 28986522]; APIP (BioGRID/HPRD) [PMID 15262985]; ARL2BP (BioGRID) [PMID 33961781]; ARL4D (BioGRID) [PMID 33961781]; ATXN7L1 (BioGRID) [PMID 33961781]; AVEN (IntAct/BioGRID/HPRD) [PMID 10949025]; BANF2 (BioGRID) [PMID 33961781]; BCL2L1 (BioGRID/HPRD) [PMID 9488720, 9539746]; BCL2L10 (BioGRID/HPRD) [PMID 9829980, 9878060]; CASP3 (IntAct/HPRD) [PMID 11230124, 11550094, 21827945]; CASP4 (BioGRID/HPRD) [PMID 9539746]; CASP8 (BioGRID/HPRD) [PMID 9539746]; CASP9 (BIND/IntAct/DIP/BioGRID/HPRD) [PMID 9390557, 9488720, 9539746, 9878060, 9922454, 10206961 and 16 more]; CCDC8 (BioGRID) [PMID 31343991]; CCT8L2 (BioGRID) [PMID 33961781]; CIAO2A (BioGRID) [PMID 33961781]; CIB2 (BioGRID) [PMID 33961781]; CLASRP (BioGRID) [PMID 33961781]; CRYBA4 (IntAct/BioGRID) [PMID 28514442]; CRYBB3 (BioGRID) [PMID 33961781]; CUL3 (BioGRID) [PMID 35563538]; CUL4B (BioGRID) [PMID 31329620]; CYCS (IntAct/BioGRID/HPRD) [PMID 9267021, 10206961, 16979168]; DEF8 (IntAct/BioGRID) [PMID 28514442, 33961781].
APAF1 interacts with DNAI2 (BioGRID) [PMID 33961781]; DNAJC7 (BioGRID) [PMID 33957083]; DUSP16 (BioGRID) [PMID 33961781]; EEF1AKMT2 (BioGRID) [PMID 33961781]; EEF1AKMT3 (BioGRID) [PMID 33961781]; ELAVL1 (BioGRID) [PMID 19322201]; ENDOV (IntAct/BioGRID) [PMID 26186194, 28514442, 33961781]; EVI5 (BioGRID) [PMID 33961781]; FAS (HPRD) [PMID 9267021]; FEM1B (HPRD) [PMID 10764728]; GBA1LP (BioGRID) [PMID 33961781]; GMCL2 (BioGRID) [PMID 33961781]; GOLGA6L2 (BioGRID) [PMID 33961781]; H3-4 (IntAct/BioGRID) [PMID 30021884]; HIP1 (BioGRID/HPRD) [PMID 16979168]; HNRNPCL2 (BioGRID) [PMID 33961781]; HSP90AA1 (BioGRID) [PMID 10934467, 15001356]; HSP90B1 (BioGRID) [PMID 25737303]; HSPA1A (IntAct/HPRD) [PMID 10934467]; HSPA1B (IntAct/HPRD) [PMID 10934467]; HSPA4 (BioGRID) [PMID 10934467, 22143029, 31577950]; HSPB8 (BioGRID) [PMID 33961781]; IQCN (IntAct/BioGRID) [PMID 28514442, 33961781]; KLK15 (BioGRID) [PMID 33961781]; LGALS7 (IntAct/BioGRID) [PMID 28514442].
APAF1 interacts with LGALS7B (IntAct/BioGRID) [PMID 28514442]; LGI1 (BioGRID) [PMID 33961781]; LINC01587 (BioGRID) [PMID 28514442, 33961781]; LYPD4 (IntAct/BioGRID) [PMID 28514442]; MKRN2 (BioGRID) [PMID 35831314]; NAA11 (BioGRID) [PMID 33961781]; NDUFS2 (BioGRID) [PMID 35831314]; NFKBIB (BioGRID) [PMID 33961781]; NLRP1 (BioGRID/HPRD) [PMID 11113115]; NPAS1 (BioGRID) [PMID 33961781]; NPRL2 (BioGRID) [PMID 33961781]; NT5C (BioGRID) [PMID 33961781]; NUP107 (BioGRID) [PMID 25695197]; OMD (IntAct/BioGRID) [PMID 28514442, 33961781]; PDE2A (BioGRID) [PMID 33087821]; PIP5K1B (BioGRID) [PMID 33961781]; PLBD1 (BioGRID) [PMID 33961781]; PLEKHG7 (BioGRID) [PMID 33961781]; PPARD (BioGRID) [PMID 33961781]; PPP1CA (IntAct/BioGRID/HPRD) [PMID 17274640]; PPT1 (BioGRID) [PMID 33961781]; PRKN (BioGRID) [PMID 35509820]; PSG11 (BioGRID) [PMID 33961781]; PTGES3L-AARSD1 (IntAct/BioGRID) [PMID 28514442]; QKI (BioGRID) [PMID 33961781].
APAF1 interacts with RAD51B (BioGRID) [PMID 33961781]; RFXANK (BioGRID) [PMID 33961781]; RHOG (BioGRID) [PMID 31871319]; RPEL1 (BioGRID) [PMID 33961781]; RSL1D1 (IntAct/BioGRID) [PMID 30021884]; SHMT2 (BioGRID) [PMID 22658674]; SNCA (BioGRID) [PMID 36634849]; SQSTM1 (BioGRID) [PMID 31329620]; TOP1 (BioGRID) [PMID 12549820]; TP53 (BioGRID) [PMID 32807901]; TRIAP1 (BioGRID/HPRD) [PMID 15735003]; TRIM28 (BioGRID) [PMID 29955894]; TRIM35 (BioGRID) [PMID 33961781]; TRIM67 (BioGRID) [PMID 36215168]; UBXN6 (BioGRID) [PMID 33961781]; UMODL1 (BioGRID) [PMID 33961781]; WDFY3 (IntAct/BioGRID) [PMID 28514442, 33961781]; XIAP (BioGRID/HPRD) [PMID 11230124, 11242052, 19698783]; YPEL3 (BioGRID) [PMID 33961781]; YWHAE (IntAct) [PMID 22246185].
APAF1 is affected by heme (IntAct) [PMID 11406413, 14681455, 14744432, 17377525, 27697150, 28111022]; iron atom (IntAct) [PMID 11406413, 14681455, 14744432, 17377525, 27697150, 28111022].
APAF1 is in a complex with CASP9 (IntAct/CORUM) [PMID 10692394, 11406413, 14681455, 14744432, 16200196, 17377525 and 2 more]; CYCS (IntAct/CORUM) [PMID 10692394, 11406413, 14681455, 14744432, 16200196, 16271896 and 3 more].